early reproductive senescence
Mus musculus, Mouse Genome Informatics, Mammalian Phenotype annotations of single-gene genotypes

loss of reproductive capacity occurring at an earlier than expected age

Identifier: MP:0008995
Synonyms: accelerated reproductive ageing; accelerated reproductive aging; early onset of reproductive senescence; precocious reproductive senescence; premature reproductive ageing; premature reproductive aging
Parent terms: is a abnormal fertility/fecundity; is a premature aging
Child terms with annotated genes: premature ovarian failure (9)

Genes whose perturbation gives this phenotype (29):
- Ankrd31 (ankyrin repeat domain 31): Ankrd31<em1Atot>/Ankrd31<em1Atot> PMID:31000436
- Cd59b (CD59b antigen): Cd59b<tm1Jha>/Cd59b<tm1Jha> PMID:12594949
- Csnk1g2 (casein kinase 1, gamma 2): Csnk1g2<em1Xidw>/Csnk1g2<em1Xidw> PMID:33206046
- Ct55 (cancer/testis antigen 55): Ct55<em2Xdzg>/Y PMID:36481789
- Cyp17a1 (cytochrome P450, family 17, subfamily a, polypeptide 1): Cyp17a1<tm1Vpap>/Cyp17a1<+> PMID:15890676
- Ezhip (EZH inhibitory protein): Ezhip<em1Marg>/Ezhip<em1Marg> PMID:31451685
- Fanca (Fanconi anemia, complementation group A): Fanca<tm1Wong>/Fanca<tm1Wong> PMID:12913077
- Foxo3 (forkhead box O3): Foxo3<tm1.1Rdp>/Foxo3<tm1.1Rdp> PMID:12855809; Foxo3<Gt(VICTR20)1Kca>/Foxo3<Gt(VICTR20)1Kca> PMID:14978268; Foxo3<Gt(XAO26)Byg>/Foxo3<Gt(XAO26)Byg> PMID:15308101
- Fshr (follicle stimulating hormone receptor): Fshr<tm1Saco>/Fshr<+> PMID:11089565; Fshr<tm1Saco>/Fshr<+> PMID:12193578
- Fst (follistatin): Fst<tm1Alsc>/Fst<tm1Alsc> PMID:20032047
- Il33 (interleukin 33): Il33<tm1(KOMP)Vlcg>/Il33<tm1(KOMP)Vlcg> PMID:25617473
- Kitl (kit ligand): Kitl<tm3.1Pbes>/Kitl<tm3.1Pbes> PMID:19874813
- Magel2 (MAGE family member L2): Magel2<tm1Stw>/Magel2<+> PMID:19172181
- Nfe2l2 (nuclear factor, erythroid derived 2, like 2): Nfe2l2<tm1Ywk>/Nfe2l2<tm1Ywk> PMID:26247513
- Nhlh2 (nescient helix loop helix 2): Nhlh2<tm1Irk>/Nhlh2<tm1Irk> PMID:15465527
- Nos3 (nitric oxide synthase 3, endothelial cell): Nos3<tm1Weo>/Nos3<tm1Weo> PMID:10785232
- Nxf2 (nuclear RNA export factor 2): Nxf2<tm1.2Jw>/Y PMID:19345203
- Pcsk6 (proprotein convertase subtilisin/kexin type 6): Pcsk6<tm1Rob>/Pcsk6<tm1Rob> PMID:21183657
- Per1 (period circadian clock 1): Per1<tm1Brd>/Per1<tm1Brd> PMID:18367514
- Per2 (period circadian clock 2): Per2<tm1Brd>/Per2<tm1Brd> PMID:18367514
- Pfdn5 (prefoldin 5): Pfdn5<nmf5a>/Pfdn5<nmf5a> PMID:20956523
- Sftpc (surfactant associated protein C): Sftpc<tm1Swg>/Sftpc<tm1Swg> PMID:12519727
- Spo11 (SPO11 initiator of meiotic double stranded breaks): Spo11<tm1.1Gvpc>/Spo11<tm3Rdco> PMID:23870400
- Sycp2l (synaptonemal complex protein 2-like): Sycp2l<tm1Jw>/Sycp2l<tm1Jw> PMID:26362258
- t (t-complex): t<AE5>/t<AE5> PMID:1003081
- Taf4b (TATA-box binding protein associated factor 4b): Taf4b<tm1Rtj>/Taf4b<tm1Rtj> PMID:15774719
- Top3b (topoisomerase (DNA) III beta): Top3b<tm1Jcw>/Top3b<tm1Jcw> PMID:12591952
- Vrk1 (vaccinia related kinase 1): Vrk1<Gt(RRR178)Byg>/Vrk1<Gt(RRR178)Byg> PMID:21277975
- Zfp296 (zinc finger protein 296): Zfp296<tm1Miya>/Zfp296<tm1Miya> PMID:28963472

Further genes annotated to more specific terms (7):
Tmco1, Lhx8, Mcm9, Kif18a, Cpeb3, Gclm, Cyp7b1
